Neuroendocrine Tumors
Homo sapiens, miEAA, HMDD precursor

microRNAs (7):
- hsa-mir-191
- hsa-mir-210
- hsa-mir-30a
- hsa-mir-339
- hsa-mir-345
- hsa-mir-660
- hsa-mir-93
